# 2-Oxocarboxylic acid metabolism

Organism: Homo sapiens
Source: miEAA, miRPathDB KEGG mature

microRNAs (1):
- hsa-miR-4323
